GO term: central nervous system vasculogenesis
Species: Danio rerio
Database: Gene Ontology annotations
Description: The differentiation of endothelial cells from progenitor cells during blood vessel development, and the de novo formation of blood vessels and tubes in the central nervous system. The capillary endothelial cells in the brain are specialized to form the blood-brain barrier.
Identifier: GO:0022009
Parent terms: is a vasculogenesis
Aspect: biological process
Evidence codes: IMP mutant phenotype

Genes annotated directly (1):
- vegfaa (vascular endothelial growth factor Aa): acts upstream of or within, IMP PMID:29037991
